Organism: Mus musculus
Source: Enrichr library Allen Brain Atlas
Set type: genes expressed above or below the brain average in a brain structure
Resource: http://www.brain-map.org/

Up-regulated or higher (301):
Aacs, Abca8b, Abl1, Actg1, Acvr2a, Acy1, Adcy5, Adgra2, Adora2a, Angel2, Ankfn1, Ankle2, Ankra2, Ap2m1, Ap4s1, Apln, Apob, Apom, Araf, Arhgap19, Arl5b, Armc9, Ascc2, Bnc1, Bcl2l2,
Bcl3, Bcorl1, Bdkrb2, Bmp3, Brip1, C10ORF90, C11ORF96, C19ORF43, C1ORF123, C3ORF14, Calml4, Camk2d, Ccdc83, Cd1d1, Cd28, Cd68, Cdh4, Cdkn2a, Cdkn2c, Cep55, Chchd6, Chek1, Chl1, Clip4, Clk2,
Clps, Cnot9, Commd10, Cpa4, Cpne2, Crhr2, Crtc2, Crybb1, Csf3r, Csrnp2, Cxcl2, Cyp8b1, Dab2ip, Ddx27, DEFB116, Des, Dhx34, Diablo, Dkc1, Dnajc24, Doc2b, Drp2, Drd1, Drd2, Dus1l,
Ecel1, Efna1, Egln2, Eif2ak3, Eif2b2, Eif4e3, Epcam, Epm2a, Eps8l1, Erlec1, Ets2, Exoc3l, Exoc7, Fam110c, Fbf1, Fbxl16, Fbxo22, Fbxo46, Fcer2a, FCGR1A, Fgd2, Fgf1, Fndc3a, Folr1, Foxo3,
Fyco1, Gabrb1, Galnt11, Galr1, Gas2l3, Gata3, Gcm2, Gdf1, Gjd4, Glt8d1, Gmip, Gnai2, Gnpat, Gpc3, Gpr171, Gpr83, Gps2, Grm8, H1f8, Hdhd5, Helb, Higd1b, Hnf1b, Hook1, Htr7,
Il20, Il4ra, Ilf2, Ilkap, Ing4, Irak4, ISY1-RAB43, Kazn, Elk3, Kcnk18, Kcnu1, Kctd11, KIAA2022, Kif23, Kin, Klk9, Krt39, L2hgdh, Lamb3, Lancl2, Lcmt1, Leng1, Lime1, Lman2l, Lmo7,
LOC102723545, Lpcat3, Lypd1, Map2k1, Mbtd1, Mdp1, Meaf6, Mef2b, Mertk, Hgf, Metap1d, MGC50722, Mindy4, Mnx1, Mphosph6, Mrps5, Mxd4, Myh14, Myo9b, N4bp2l2, Nagk, Ncf1, Necab1, Negr1, Neo1,
Nme4, Noc2l, Npat, Npc2, Npffr2, Nr2f1, Nras, Nrp2, Nudcd3, Nxnl1, Nxph3, Opn1sw, Otof, Otor, Otulinl, Oxtr, P2ry12, Pak3, Pard6b, Pax6, Pbx3, Pcdh19, Pcsk9, Pde9a, Pex5,
Pgbd1, Pif1, Pla2g5, Plekhf2, Pnmt, Pnrc2, Polr2k, Ppm1m, Prkar2b, Prph2, Prph, Prr3, Ptbp1, Pth1r, Pth2r, Ptprc, Rbfox1, Rbm6, Rgl1, Riok3, Rnf214, Rpl21, Rps6ka2, Rps6ka5, Rrs1, Rsph4a,
Runx3, Saa1, Sbsn, Scarb1, Scml4, Scn5a, Sebox, Selplg, Serp2, Shmt1, Shpk, Sidt1, Siglecg, Slc15a1, Dda1, Slc22a14, SLC22A24, Slc25a22, Slc26a2, Slc2a10, Slco2b1, Slk, Snai2, Snrnp27, Snu13,
Sox8, Spc24, Ssbp2, Ssr3, St14, Stk26, Stra8, Strc, Sumo1, Tacr1, Tceal5, Tceal9, Tecta, Tekt3, Tekt4, Tex10, Tgm6, Thbs3, Tle3, Tmeff1, Tmem11, Tmem120b, Tmem138, Tmem237, Tmem35a,
Tmem72, Tmem9, Tomm70a, Tpmt, Traf1, Trim14, Trpc4ap, Trub1, Txndc9, Ucp2, Ulbp1, Vps26b, Vps54, Wdr76, Wfs1, Wls, Xpo7, Xrcc6, Yap1, Zdhhc5, Zfp473, Zfp647, Zfp92, ZNF280B, ZNF613

Down-regulated or lower (300):
Sfn, C17ORF74, Tll2, SERHL2, Apeh, Clcn7, Mboat1, Vwce, Pdcl3, Hepacam, Acsm4, Cubn, C5ORF63, Trmt11, Tst, Krt81, Ighmbp2, Bpifa3, Kdm4d, Scrn2, Casp9, Ttn, Tmem169, Lrrtm2, Chtf18,
Pir, Dtwd2, Chsy1, Nr1h2, Scrt2, Prss41, Zbtb8os, Stambpl1, Lrrc47, Vars1, Zbtb7b, Gsr, Pld5, Mul1, Tmem185b, Ibsp, Akap12, Tektl1, B3gnt5, C1ORF106, Mmp3, REG1A, Zfp750, Cd300lg, Adamtsl4,
H2aj, ZNF449, Suox, Timm10, Il17rb, Nos2, Eml3, Psmb9, Gba1, Cdk2ap2, Selenbp1, Vegfb, Lrrc3c, C20ORF196, Reg3g, Plscr5, Ccl17, Tstd2, Nrbp1, Hoxa10, Vasp, Riok1, Hoxb6, C6ORF120, Ctrl,
Pals2, Slc20a2, Paqr8, Ncf4, C14ORF80, Sox15, Hormad1, Lctl, Phf5a, Eif3k, Mob3b, Fmo3, PTPN20B, Lpcat1, Ghdc, Nubp2, Gtpbp8, Spata3, Coxfa4l2, Slc39a13, Ppp4c, Sowahb, Pdzd7, Abt1, Dnpep,
Mrgpre, Fam163a, Tbc1d15, Plcb4, Pus7l, Pmp22, Crygn, Hck, Tmem238, Smc6, SIAH1, Pkd2l1, Dlx5, Cntn6, Immp2l, Mkrn3, Ints4, Crlf2, Chpf, Cdr2l, Urod, Clock, Pappa2, Zkscan5, Cdx4,
Lars2, Rnf144a, Kcnh8, Pdcd2l, Myc, Tpcn2, Zfp1, Kif13a, Serpinf1, C9ORF69, B4galnt2, Lrig3, Pptc7, Cst8, Rd3, Cdkn2b, Slc16a3, Nup54, Mier1, Ubxn2a, Ptgfr, Or10q1, Dact1, Ctif, Ptafr,
Slain2, Rbbp5, Sall4, Anxa5, Rc3h1, Atg4a, Pik3ap1, Rpp30, Fabp12, Prdx1, Fgf18, Shcbp1, Pias3, Serpinb7, Chst7, Plg, Cidec, Ptx4, Arhgap12, Ttf2, Hepacam2, Usp39, Exoc2, ZNF251, Klkb1,
Lamtor3, Stk33, Optn, Golgb1, Hhat, Acyp1, Caprin2, Arpc2, Arhgef10l, Lrp2bp, Psmg3, Klhl1, LOC100507656, Wnt2b, Ubash3a, Cox7b, Gnb3, Itga2, Snx19, Srprb, Dguok, Nif3l1, Rad17, Slc61a1, Syt15,
Lgals2, Samd10, Epyc, Dnajc5b, Padi2, Cdc50b, Tmem106a, Rab33a, Kcnip4, C9orf72, Nt5c1a, Prpsap2, Ociad1, Layn, Ubqlnl, Bcl6b, C16ORF13, Pla2r1, Il4i1, Bach2, Pom121l2, Ermp1, Cyb5d1, Tsc22d3, Tpra1,
Cdc25b, Fam170b, Kcne4, Tspan6, Slc12a3, Mkrn2, Rad50, Rab20, Gtse1, Ccdc120, Tmem67, Sufu, Hus1, Rbm27, Trip11, Prmt7, C1ql4, Slc25a15, Kcnj8, S100a4, Ly75, Tcf7l1, Ephb3, Smarcd2, Rtn4ip1,
G6pdx, Invs, Senp5, Usp50, Lrrc8c, Rab38, C1ORF174, Fancc, Klk6, Gpr179, Fam78b, Sftpc, Eya3, Trim68, Grhl2, Myh13, Poldip2, Mrpl19, Slc25a39, Hao1, Mxd3, Mab21l2, Cebpg, Eif2s2, Ccdc61,
Il15ra, OR7A17, Pym1, Tmem89, Ube2u, Ufsp2, ZNF804B, Vwa5a, Psen2, Elmod2, FAM205A, Plaa, Pak4, Slc7a6os, Ca5a, Psmg2, Cldn12, Dcun1d4, Stard9, Letm2, Dhrs7c, Vma12, Slc23a3, Map7d3, Nus1

Gene list: Intercalated amygdalar nucleus
